Organism: Homo sapiens
Source: Enrichr library ARCHS4 TFs Coexp
Set type: genes whose expression correlates most with the named gene across public RNA-seq samples
Resource: http://amp.pharm.mssm.edu/archs4

Genes (299):
ABCC13 ABHD15 AC004953.1 AC006994.1 AC009302.2 AC074141.3 ACP3 ACP4 ACSL3 ADAM18 AGO3 AL365202.1 AMN1 ANGPTL1 ANKRD10 AP000593.6 AP006285.1 AP006285.2 AR ARHGAP6 ARRDC3 ASB18 ATOSA ATP6V1G1P7 ATRX
B3GNT5 BAZ2B BBIP1 BHLHE41 BKGD BNIP3P25 BORA C1orf116 C1QTNF9 C2orf81 C4orf36 C8orf44-SGK3 C9orf152 CARM1LP CATSPER2P1 CC2D2B CCDC144BP CCDC148 CCDC18 CCND2 CENPK CEP135 CEP70 CFAP97D1 CH25H
CHD2 CHRNA2 CLCN3P1 CLDN8 CTB-134H23.3 CTD-2102P23.1 CTD-2224J9.8 CTD-2521M24.4 CTD-2554C21.2 CWC22 CYSLTR1 DDX3Y DLX1 DMRT3 DNAAF11 DNASE2B DOP1B DUSP6 DUTP2 DYNAP EDEM3 EEF1A1P25 EIF4EP1 ELAC1 EPHB6
ERG ERICH6B ESYT3 FBXL20 FBXO42 FBXO45 FBXW10 FCGR1A FGD4 FOXL2NB FSBP GABPB2 GPR150 GPR34 GRHL2 H3-3B H3-7 HCAR1 HELB HLCS HMGB1P21 HOMER2 HOXB13 HP1BP3 HSPD1P11
HTR3B IGF1R ING1 INTS2 INTS6 IPO5P1 KAT6B KLHDC10 KLK2 LHFPL5 LIAS LINC02210 LPAR4 LRRC26 LRRC63 LYPD5 LZTFL1 MCC MED17 MED21 METTL15 MIR1915HG MKLN1 MLLT10P2 MMS22L
MOB3B MORC4 MPPED2 MTND1P32 N4BP2L2 NAA25 NAIP NBEAP1 NEDD4L NFIL3 NKX3-1 NMRK1 NPM1P25 NSUN6 NXPH1 OR7E47P ORC4 OTUD1 OTUD7B PARP11 PATJ PCDHB13 PCDHB5 PES1P2 PGBD4P1
PIGK PIGP PKD1L2 PKNOX1 PLPP5 PMFBP1 POLB POLK POLR1B POLR3F POU5F2 PPIL3 PPIP5K2 PPM1E PPP5D1P PPP6C PRAC1 PRORP PROX2 PTGR2 QNG1 RANBP9 RBM45 RCOR3 RGPD5
RGS1 RP1-308E4.1 RP11-115D7.3 RP11-16E23.4 RP11-307A17.2 RP11-386I23.1 RP11-401N16.2 RP11-403I13.9 RP11-423E7.1 RP11-437B10.1 RP11-455G16.1 RP11-562I5.2 RP11-744K17.8 RP11-749H20.3 RP11-801G16.2 RP11-9J18.1 RPL7AP28 SATB1 SCLT1 SEPTIN7P1 SFXN2 SH2D6 SH3BGRL SHISA9 SIM2
SLC35E2A SLC36A2 SMARCAD1 SMU1 SNRNP48 SNX14 SOX11 SPATA17 SPATA31G1 SPON2 SRSF3 STEAP2 STOX2 STX19 SUGT1 SUGT1P1 SUMO4 SUZ12P1 SYNRG TAF2 TAS2R4 TAS2R43 TASOR TBCK TDRD1
TERB2 TEX12 TIAM2 TIGAR TLR10 TMEM192 TMEM213 TMIGD3 TMPRSS2 TMX3 TPK1 TPM3P9 TRGV9 TRIM13 TRIM52 TRPM8 TSPAN31 TULP2 UBE2CP2 UBXN7 UEVLD UFSP2 ULK4P2 VBP1 VPS13A
WDR19 WNT9B ZBTB10 ZDHHC13 ZDHHC24 ZFP82 ZMYM4 ZNF254 ZNF257 ZNF268 ZNF283 ZNF33A ZNF350 ZNF354C ZNF382 ZNF385B ZNF396 ZNF416 ZNF430 ZNF432 ZNF438 ZNF542P ZNF544 ZNF549 ZNF567
ZNF568 ZNF577 ZNF585A ZNF586 ZNF595 ZNF606 ZNF614 ZNF649 ZNF665 ZNF713 ZNF736 ZNF737 ZNF761 ZNF793 ZNF808 ZNF813 ZNF814 ZNF829 ZNF841 ZNF844 ZNF875 ZNF880 ZNF969P ZNF99

Gene list: ZNF615 human tf ARCHS4 coexpression
